Non-seminomatous germ cell tumor of testis
Homo sapiens, Orphanet rare diseases and associated genes

A form of testicular germ cell tumor occurring in the third decade of life with a usually painless unilateral mass in the scrotum or, in some cases, with gynaecomastia and/or back and flack pain. The clinical course is more aggressive than testicular seminomatous germ cell tumors with rapid involvement of blood vessels and a poorer prognosis. Histologically, the tumour can be either undifferentiated (embryonal carcinoma), differentiated (teratoma, yolk sac tumor, choriocarcinoma), or can consist of a mixture of seminomatous and nonseminomatous components.

Identifier: ORPHA:363494
Parent terms: is a Germ cell tumor of testis

Associated genes (2):
- KITLG (KIT ligand): major susceptibility factor, PMID:19483682 PMID:20228134 PMID:23640991
- SPRY4 (sprouty RTK signaling antagonist 4): major susceptibility factor, PMID:19483682 PMID:23640991
